cellular response to acid chemical (GO:0071229)
Drosophila melanogaster, FlyEnrichr library GO Biological Process 2018

Set type: genes annotated to a Gene Ontology biological process

Genes (14):
- RagA-B (Ras-related GTP binding A/B)
- Sesn (Sestrin)
- Lamtor1 (Late endosomal/lysosomal adaptor, MAPK and MTOR activator 1)
- raptor (raptor)
- ppk28 (pickpocket 28)
- Lamtor4 (Late endosomal/lysosomal adaptor, MAPK and MTOR activator 4)
- Lamtor3 (Late endosomal/lysosomal adaptor, MAPK and MTOR activator 3)
- Lamtor2 (Late endosomal/lysosomal adaptor, MAPK and MTOR activator 2)
- Lamtor5 (Late endosomal/lysosomal adaptor, MAPK and MTOR activator 5)
- Ir64a (Ionotropic receptor 64a)
- Ir76b (Ionotropic receptor 76b)
- Gbp1 (Growth-blocking peptide 1)
- RagC-D (Ras-related GTP binding C/D)
- Ir8a (Ionotropic receptor 8a)
